# GRHL1 (grainyhead like transcription factor 1)

Organism: Homo sapiens
Source: ChEA3 tissue library, osteoblast
Content: genes co-expressed with the factor in samples of this tissue

Co-expressed genes (300):
RP11-795A2.2 MMP27 AMDHD1 RP5-875O13.6 RP11-192H23.4 RP11-302F12.2 TBPL2 TMEM91 ZNF385A DOC2A AC008132.13 FCHO1 CSF3R CIMIP1 KRT127P GRPEL2P2 KRT18P9 RP11-48L13.1 TRPV3 SLC22A20P RNASE10 MAP2K7 CHD3 LAMC3 SHE
OR56A7P OR6C74 RP11-285M22.2 RP11-583F24.5 RP11-15E1.6 UCN3 ORM2 KIR2DL3 CTBP2P3 KRTAP10-4 DRD5P2 KNCN SEMA4D PCED1CP RAX ENPP7 SLC17A3 OR4D8P SLC25A5P9 MS4A4E MYLKP1 PPP1R10P1 GRAMD2A OR4N1P PRAMEF11
RETNLB METTL21A GPR37L1 NFAM1 PTK6 IGFL1P2 CNN2P8 AL023875.1 FAM221B HTR1E PRR21 HOXB1 ZNF80 SLC22A7 CFC1 RP11-1348G14.7 LL0XNC01-16G2.1 SALL1P1 OR2AT1P SPIRE2 PHB1P4 RP11-203F10.1 RP11-497J7.4 HYPK SEC14L4
AC079325.5 AP006294.2 C10orf120 CTD-3187F8.12 CYB5AP4 GLT6D1 KRTAP19-4 NMNAT1P2 NMS OPN1MW3 OR4K6P OR56A3 OR7A10 PRSS38 RARRES2P3 RP11-112L18.1 RP11-447E20.1 RP11-53M11.5 RP11-548K12.9 SLC2AXP1 SPINT3 PPP1R26P4 DDX39AP1 RGMA LILRA4
MED9 CACNA1A SLC38A9 SRMP1 TPSB2 ADAD1 RP11-498E11.2 AC016908.1 ADIPOR1P2 ANKRD26P3 CRYGEP CTC-344H19.6 CTC-394G3.2 CTD-2026D23.1 HNRNPH3P1 MTND6P25 OR1D2 OR2AJ1 OR4F14P OR5D13 OR7A11P OR7E85P OR7H1P OR8B12 RP11-197P3.1
RP11-307N16.7 RP11-758H6.1 RP11-796L2.1 RP4-775D17.1 SDHDP1 VN1R96P XXBAC-BPG118E17.10 GH1 POTEB SLC52A1 OR2T3 SLC4A1APP2 TAS1R2 BCRP2 CKBP1 SLC19A3 PKD1L2 RP11-766F14.2 GARIN3 WIZP1 DRD3 CRP CICP8 VCX3A SLC12A3
DGAT2 CRTAP PRR23B REG3G TLR12P ANTXRL LRRK1 CES3 NLRP4 LHFPL4 ATAD3C AC005033.6 UMOD FAM187B LACTBL1 PRAM1 TBX6 SDR42E2 PGAM1P9 REXO1L6P AHCYP5 AC092568.1 FAM32BP BSNDP4 IGLV4-3
OR51C1 USP17L24 USP17L25 USP17L26 HMHB1 AQP2 RP11-114H7.2 CMBL ATP8B3 ARHGAP42P5 KRT82 PSPN LA16C-60G3.7 FRMD1 HM190170.1 RP11-56P9.10 C15orf40 ASCL4 TATDN2P1 TMEM45A HTR3A ZNF90 KCNC2 AC009060.1 MYH6
GOLGA6L7 AC068042.1 FAM166AP5 IFNWP15 IGHV3-73 KLF3P2 KRTAP10-10 NANOGP2 NDUFB9P3 OR10H1 OR4L1 OR8A2P RP11-453O22.1 RP11-521P1.1 RP4-614C10.5 ZFYVE9P1 KRTAP13-3 PIDD1 SLC26A8 GRAPL CTD-2509G16.3 CEACAM18 ZNF831 MAG OR2Y1
RP11-536C10.14 TRPM1 MAST1 AP001331.1 ESPNP TMEM266 GUCY2D HOXB13 AL136097.1 CT476828.20 RP11-407N17.2 PRSS59P ANP32CP UNC93A DYDC1 YBX1P9 RP11-815J4.5 AC010287.1 SKIDA1 CTB-167G5.6 RP11-368M16.10 RP11-798K23.3 ATP1A4 TSPAN10 FBN3
STAP2 LOXHD1 CYP2W1 SLC6A19 FUT6 IGLL5 RNASE9 GFRA4 ELF3 TRIM41 PADI4 SLC37A2 CCDC27 TSSC2 C4orf36 BAX MRPS36P2 CTD-3088G3.8 NLRP8 LRRTM4 DEFB132 RESP18 MYO1A MEP1A HAP1
LY6L GPR139 IGSF9 FFAR3 CICP27 BCRP4 OR4A14P CLEC4M IL10 GOLGA2P6 C2CD3 TRIM40 IL40 EFCC1 SLC13A2 PLA2G4E FOXN1 PRR30 MYO7A CTB-52I2.3 MUC16 UNC13D CDK5P1 ADRA1A KRT8P48
